sno(s)RNA catabolic process
Xenopus tropicalis, Gene Ontology annotations

The chemical reactions and pathways resulting in the breakdown of snoRNA, small nucleolar RNA, any of a class of small RNAs that are associated with the eukaryotic nucleus as components of small nucleolar ribonucleoproteins.

Identifier: GO:0016077
Synonyms: sno(s)RNA breakdown; sno(s)RNA catabolism; sno(s)RNA degradation
Parent terms: is a RNA catabolic process; is a sno(s)RNA metabolic process
Child terms with annotated genes: nuclear polyadenylation-dependent snoRNA catabolic process (2)
Aspect: biological process
Evidence codes: IBA biological aspect of ancestor

Genes annotated directly (2):
- nudt16 (nudix hydrolase 16): involved in, IBA
- cuta (cutA divalent cation tolerance homolog): involved in, IBA

Further genes annotated to more specific terms (2):
exosc10, zcchc7
